HMGN4 (Homo sapiens): relations recorded in curated interaction databases

HMGN4 interacts with ARHGAP39 (IntAct/BioGRID) [PMID 32203420]; ATE1 (BioGRID) [PMID 33961781]; BMS1 (BioGRID) [PMID 33961781]; BOP1 (BioGRID) [PMID 33961781]; BRD2 (BioGRID) [PMID 30554943]; BRD3 (BioGRID) [PMID 30554943]; BRD4 (BioGRID) [PMID 32416067]; CCDC137 (BioGRID) [PMID 33961781]; CUL4B (BioGRID) [PMID 28225217]; DDX24 (BioGRID) [PMID 33961781]; DDX27 (BioGRID) [PMID 33961781]; DDX31 (BioGRID) [PMID 33961781]; DHX30 (BioGRID) [PMID 33961781]; DKC1 (BioGRID) [PMID 33961781]; E2F4 (BioGRID) [PMID 35253629]; EWSR1 (IntAct/BioGRID) [PMID 20211142]; EZH2 (BioGRID) [PMID 36517590]; FANCD2 (BioGRID) [PMID 31180492]; FTSJ3 (BioGRID) [PMID 33961781]; GLYR1 (BioGRID) [PMID 33961781]; GNL2 (BioGRID) [PMID 33961781]; GTPBP4 (BioGRID) [PMID 33961781]; H2AC11 (BioGRID) [PMID 33961781]; H2AC13 (BioGRID) [PMID 33961781]; H2AC15 (BioGRID) [PMID 33961781].
HMGN4 interacts with H2AC16 (BioGRID) [PMID 33961781]; H2AC17 (BioGRID) [PMID 33961781]; H2AC20 (BioGRID) [PMID 33961781]; H2AC21 (BioGRID) [PMID 24981860, 33961781]; H2AZ1 (BioGRID) [PMID 33961781]; H2BC11 (BioGRID) [PMID 33961781]; H2BC12 (BioGRID) [PMID 33961781]; H3-7 (BioGRID) [PMID 33961781]; H3C1 (IntAct/BioGRID) [PMID 25281560]; H3C10 (IntAct/BioGRID) [PMID 25281560]; H3C11 (IntAct/BioGRID) [PMID 25281560]; H3C12 (IntAct/BioGRID) [PMID 25281560]; H3C2 (IntAct/BioGRID) [PMID 25281560]; H3C3 (IntAct/BioGRID) [PMID 25281560]; H3C4 (IntAct/BioGRID) [PMID 25281560]; H3C6 (IntAct/BioGRID) [PMID 25281560]; H3C7 (IntAct/BioGRID) [PMID 25281560]; H3C8 (IntAct/BioGRID) [PMID 25281560]; H4C1 (BioGRID) [PMID 30804502, 33961781]; H4C11 (BioGRID) [PMID 30804502, 33961781]; H4C12 (BioGRID) [PMID 30804502, 33961781]; H4C13 (BioGRID) [PMID 30804502, 33961781]; H4C14 (BioGRID) [PMID 30804502, 33961781]; H4C15 (BioGRID) [PMID 30804502, 33961781]; H4C16 (BioGRID) [PMID 30804502, 33961781].
HMGN4 interacts with H4C2 (BioGRID) [PMID 30804502, 33961781]; H4C3 (BioGRID) [PMID 30804502, 33961781]; H4C4 (BioGRID) [PMID 30804502, 33961781]; H4C5 (BioGRID) [PMID 30804502, 33961781]; H4C6 (BioGRID) [PMID 30804502, 33961781]; H4C8 (BioGRID) [PMID 30804502, 33961781]; H4C9 (BioGRID) [PMID 30804502, 33961781]; HMGN2 (BioGRID) [PMID 24981860]; HNF4A (BIND) [PMID 14988562]; HNRNPC (BioGRID) [PMID 33961781]; HPF1 (BioGRID) [PMID 28190768]; KIF14 (BioGRID) [PMID 31586073]; KLHL36 (BioGRID) [PMID 33961781]; LEMD2 (BioGRID) [PMID 33961781]; MACROH2A1 (BioGRID) [PMID 33961781]; MACROH2A2 (BioGRID) [PMID 33961781]; MAK16 (BioGRID) [PMID 33961781]; MAPT (IntAct) [PMID 35063084]; NOC3L (BioGRID) [PMID 33961781]; NPM1 (IntAct/BioGRID) [PMID 30021884]; PAK1IP1 (BioGRID) [PMID 33961781]; PARP1 (BioGRID) [PMID 28190768, 35013556]; PARP2 (BioGRID) [PMID 33961781]; PMAIP1 (BioGRID) [PMID 32913203]; PPAN (BioGRID) [PMID 33961781].
HMGN4 interacts with PRC1 (BioGRID) [PMID 31586073]; PRKRA (BioGRID) [PMID 33961781]; PRP4K (BioGRID) [PMID 33961781]; PUM3 (BioGRID) [PMID 33961781]; RARA (BioGRID) [PMID 30021884]; RBM19 (BioGRID) [PMID 33961781]; RPF1 (BioGRID) [PMID 33961781]; RPF2 (BioGRID) [PMID 33961781]; RPL8 (BioGRID) [PMID 33961781]; RPS15 (BioGRID) [PMID 33961781]; RRP8 (BioGRID) [PMID 33961781]; RSBN1 (BioGRID) [PMID 33961781]; RSF1 (BioGRID) [PMID 33961781]; SMARCA5 (BioGRID) [PMID 33961781]; SMARCB1 (IntAct) [PMID 30108113]; SMO (IntAct/BioGRID) [PMID 28298427]; SRSF5 (BioGRID) [PMID 33961781]; SSRP1 (BioGRID) [PMID 33961781]; STAU1 (BioGRID) [PMID 33961781]; SUPT16H (BioGRID) [PMID 33961781]; SURF6 (BioGRID) [PMID 33961781]; TBX5 (BioGRID) [PMID 35182466]; TERF1 (IntAct/BioGRID) [PMID 21044950]; TERF2 (IntAct/BioGRID) [PMID 21044950]; TERF2IP (IntAct/BioGRID) [PMID 21044950].
HMGN4 interacts with TOP3B (IntAct/BioGRID) [PMID 24981860]; TRIM67 (BioGRID) [PMID 36215168]; USP14 (BioGRID) [PMID 30425250]; XPC (BioGRID) [PMID 33961781]; XRCC5 (BioGRID) [PMID 33961781]; XRCC6 (BioGRID) [PMID 33961781]; ZC3HAV1 (BioGRID) [PMID 33961781]; ZNF263 (HPRD) [PMID 16169070]; ZRANB1 (BioGRID) [PMID 35944360].